GO term: bub1-bub3 complex
Species: Xenopus tropicalis
Database: Gene Ontology annotations
Description: Protein complex that associates with the kinetochores.
Identifier: GO:1990298
Parent terms: is a protein-containing complex
Aspect: cellular component
Evidence codes: IBA biological aspect of ancestor

Genes annotated directly (1):
- bub3 (BUB3 mitotic checkpoint protein): part of, IBA
